# absent midgut

Organism: Mus musculus
Source: Mouse Genome Informatics, Mammalian Phenotype annotations of single-gene genotypes

absence of the portion of the embryonic gut between the foregut and the hindgut

Genes whose perturbation gives this phenotype (3):
- Furin (furin, paired basic amino acid cleaving enzyme): Furin<tm1Ajmr>/Furin<tm1Ajmr> PMID:9811571
- Runx1t1 (RUNX1 translocation partner 1): Runx1t1<tm1Fc>/Runx1t1<tm1Fc> PMID:11463846; Runx1t1<tm1Fc>/Runx1t1<+> PMID:11463846
- Foxf1 (forkhead box F1): Foxf1<tm1Pca>/Foxf1<tm1Pca> PMID:11124112

Identifier: MP:0009706
Parent terms: is a abnormal midgut morphology
